Organism: Homo sapiens
Source: LncTarD

Positively regulated targets (1):
- SET (SET nuclear proto-oncogene): Gallbladder cancer, ceRNA(miR-502-3p), cell proliferation(+);cell invasion(+); PMID 31752906

Regulator (lncRNA or gene): LncRNA-HGBC
